microRNA set: interleukin-6 receptor complex (GO:0005896)
Species: Homo sapiens
Database: miEAA, GO Annotations indirect mature

microRNAs (197):
hsa-miR-215-5p, hsa-miR-23a-3p, hsa-miR-548c-5p, hsa-miR-6504-3p, hsa-let-7c-3p, hsa-miR-4529-5p, hsa-miR-3118, hsa-miR-146a-5p, hsa-miR-4782-5p, hsa-miR-548av-5p, hsa-miR-190b-5p, hsa-miR-92b-3p, hsa-miR-548p, hsa-let-7c-5p, hsa-miR-190a-5p, hsa-miR-4330, hsa-miR-126-5p, hsa-miR-4753-3p, hsa-miR-5589-3p, hsa-miR-510-3p, hsa-miR-92a-3p, hsa-miR-548ap-5p, hsa-miR-367-3p, hsa-miR-548i, hsa-miR-3908,
hsa-miR-6790-3p, hsa-miR-548ay-3p, hsa-miR-548ab, hsa-miR-548am-3p, hsa-miR-223-5p, hsa-miR-509-5p, hsa-miR-548au-5p, hsa-miR-4501, hsa-miR-4284, hsa-miR-6764-5p, hsa-miR-3924, hsa-miR-4720-3p, hsa-miR-548bb-5p, hsa-let-7d-5p, hsa-miR-124-3p, hsa-miR-4804-3p, hsa-miR-98-5p, hsa-miR-6809-3p, hsa-miR-2355-3p, hsa-miR-34a-5p, hsa-miR-149-5p, hsa-miR-3942-5p, hsa-miR-548ad-5p, hsa-miR-892a, hsa-miR-1277-5p,
hsa-miR-548at-3p, hsa-miR-203a-3p, hsa-miR-548ak, hsa-miR-519d-5p, hsa-miR-451a, hsa-miR-548d-5p, hsa-miR-32-5p, hsa-miR-548ae-3p, hsa-miR-4695-3p, hsa-let-7g-5p, hsa-miR-6890-3p, hsa-let-7f-5p, hsa-miR-6840-3p, hsa-miR-9-5p, hsa-miR-548j-5p, hsa-miR-6821-3p, hsa-miR-559, hsa-miR-1537-3p, hsa-miR-570-3p, hsa-miR-615-3p, hsa-miR-6074, hsa-miR-190a-3p, hsa-miR-20b-3p, hsa-miR-34b-3p, hsa-miR-6073,
hsa-miR-6741-3p, hsa-miR-548as-5p, hsa-miR-548k, hsa-miR-519e-5p, hsa-miR-6507-3p, hsa-miR-4793-5p, hsa-miR-653-5p, hsa-miR-4418, hsa-let-7b-5p, hsa-miR-302c-3p, hsa-miR-548ae-5p, hsa-miR-134-5p, hsa-miR-4328, hsa-miR-509-3-5p, hsa-miR-548aj-3p, hsa-miR-1307-3p, hsa-miR-4795-3p, hsa-miR-4789-5p, hsa-miR-363-3p, hsa-miR-520f-3p, hsa-miR-1184, hsa-miR-495-3p, hsa-miR-4473, hsa-miR-4703-5p, hsa-miR-335-5p,
hsa-miR-548y, hsa-miR-6807-5p, hsa-miR-5197-5p, hsa-miR-4458, hsa-miR-107, hsa-miR-335-3p, hsa-miR-221-5p, hsa-miR-1304-3p, hsa-miR-4272, hsa-miR-142-3p, hsa-miR-7852-3p, hsa-miR-4778-5p, hsa-miR-488-5p, hsa-miR-25-3p, hsa-miR-219a-1-3p, hsa-miR-146b-5p, hsa-miR-1303, hsa-miR-590-3p, hsa-miR-4252, hsa-miR-6833-3p, hsa-miR-548ah-3p, hsa-miR-4650-3p, hsa-miR-4729, hsa-miR-4738-3p, hsa-miR-106a-5p,
hsa-miR-1277-3p, hsa-miR-1915-3p, hsa-miR-4766-3p, hsa-miR-26a-5p, hsa-miR-6867-5p, hsa-miR-4726-3p, hsa-miR-548w, hsa-miR-548x-3p, hsa-miR-676-3p, hsa-let-7a-5p, hsa-miR-3619-3p, hsa-miR-5011-5p, hsa-miR-3941, hsa-miR-6509-5p, hsa-miR-2052, hsa-miR-5582-3p, hsa-miR-1292-3p, hsa-miR-1-3p, hsa-miR-3177-5p, hsa-miR-125a-3p, hsa-miR-7151-3p, hsa-miR-125b-5p, hsa-miR-548aq-5p, hsa-miR-548ay-5p, hsa-miR-548l,
hsa-miR-6727-3p, hsa-miR-3164, hsa-miR-5695, hsa-miR-619-5p, hsa-miR-7156-3p, hsa-miR-34c-5p, hsa-miR-512-3p, hsa-miR-548ar-5p, hsa-miR-365a-3p, hsa-miR-329-3p, hsa-miR-548a-5p, hsa-miR-8485, hsa-miR-548am-5p, hsa-miR-5688, hsa-let-7i-5p, hsa-miR-515-5p, hsa-miR-5706, hsa-let-7e-5p, hsa-miR-548aq-3p, hsa-miR-6820-3p, hsa-miR-548b-5p, hsa-miR-136-5p, hsa-miR-4678, hsa-miR-548h-5p, hsa-miR-362-3p,
hsa-miR-4768-5p, hsa-miR-192-5p, hsa-miR-202-3p, hsa-miR-630, hsa-miR-223-3p, hsa-miR-155-5p, hsa-miR-4438, hsa-miR-548o-5p, hsa-miR-449b-3p, hsa-miR-511-3p, hsa-miR-4722-3p, hsa-miR-3137, hsa-miR-516b-5p, hsa-miR-5680, hsa-miR-4500, hsa-miR-603, hsa-miR-548j-3p, hsa-miR-331-5p, hsa-miR-4638-5p, hsa-miR-8054, hsa-miR-4661-5p, hsa-miR-6747-3p
